positive regulation of T-helper 2 cell activation
Mus musculus, Gene Ontology annotations

Any process that activates or increases the frequency, rate or extent of T-helper 2 cell activation.

Identifier: GO:2000570
Synonyms: positive regulation of Th2 cell activation
Parent terms: is a positive regulation of CD4-positive, alpha-beta T cell activation; is a regulation of T-helper 2 cell activation
Regulates: positively regulates T-helper 2 cell activation
Aspect: biological process
Evidence codes: IMP mutant phenotype

Genes annotated directly (2):
- Tnfsf4 (tumor necrosis factor (ligand) superfamily, member 4): involved in, IMP PMID:12496423
- Prkcq (protein kinase C, theta): involved in, IMP PMID:15263025
